GO term: RNA binding
Organism: Homo sapiens
Source: Gene Ontology annotations (part 3 of 3)
Aspect: molecular function
Further genes annotated only to more specific terms: 672
Evidence codes: EXP inferred from experiment; HDA high-throughput direct assay; IBA biological aspect of ancestor; IDA direct assay; IEA electronic annotation; IMP mutant phenotype; IPI physical interaction; ISS sequence or structural similarity; NAS non-traceable author statement; TAS traceable author statement
Binding to an RNA molecule or a portion thereof.
Identifier: GO:0003723
Parent terms: is a nucleic acid binding
Child terms with annotated genes: tRNA binding (63); RNA cap binding (19); regulatory region RNA binding (1); G-quadruplex RNA binding (8); double-stranded RNA binding (74); single-stranded RNA binding (87); mRNA binding (745); 7S RNA binding (7); snRNA binding (72); rRNA binding (64); snoRNA binding (32); ribonuclease P RNA binding (10); RNA stem-loop binding (24); pre-mRNA binding (72); BRE binding (2); telomeric repeat-containing RNA binding (3); regulatory RNA binding (68); telomerase RNA binding (22); primary miRNA binding (9); pre-miRNA binding (9); histone pre-mRNA DCP binding (4); lncRNA binding (40); alpha-aminoacyl-tRNA binding (3)

Genes annotated directly, continued:
- RTF1: enables, HDA PMID:22658674
- RTN4: enables, HDA PMID:22658674
- RTRAF (RNA transcription, translation and transport factor): enables, HDA PMID:22658674; IDA PMID:24608264; IBA
- S100A16: enables, HDA PMID:22658674
- S100A4: enables, HDA PMID:22658674
- SAFB: enables, HDA PMID:22658674; HDA PMID:22681889; IEA
- SAFB2: enables, HDA PMID:22658674; HDA PMID:22681889; IEA
- SAMD4A: enables, HDA PMID:22658674; IEA
- SAMD4B: enables, HDA PMID:22681889; IEA
- SAMHD1: enables, IDA PMID:22461318
- SAMSN1: enables, HDA PMID:22658674
- SAP18: enables, HDA PMID:22681889
- SARNP (SAP domain containing ribonucleoprotein): enables, HDA PMID:22658674; HDA PMID:22681889
- SARS2: enables, HDA PMID:22681889
- SART1: enables, HDA PMID:22658674; HDA PMID:22681889
- SART3: enables, HDA PMID:22658674; HDA PMID:22681889; IEA
- SBDS: enables, HDA PMID:22658674
- SCAF11: enables, HDA PMID:22658674; HDA PMID:22681889
- SCAF4: enables, HDA PMID:22681889; IDA PMID:31104839; IEA; IBA
- SCAF8: enables, IDA PMID:31104839; IEA
- SCG3: enables, HDA PMID:22658674
- SEC23IP: enables, HDA PMID:22658674
- SEC61B: enables, HDA PMID:22658674
- SEC63: enables, HDA PMID:22658674; IBA
- SECISBP2: enables, HDA PMID:22658674
- SECISBP2L (SECIS binding protein 2 like): enables, HDA PMID:22658674; HDA PMID:22681889
- SELENOH: enables, HDA PMID:22681889
- SERBP1: enables, HDA PMID:22658674; HDA PMID:22681889; EXP PMID:34631798; IEA
- SERPINH1: enables, HDA PMID:22658674
- SETD1A: enables, IDA PMID:38003223; IEA
- SF1: enables, HDA PMID:22658674; HDA PMID:22681889; TAS PMID:8752089; IEA
- SF3A1: enables, IDA PMID:10882114; HDA PMID:22658674; HDA PMID:22681889; IEA; 1 more
- SF3A2 (splicing factor 3a subunit 2): enables, HDA PMID:22658674; HDA PMID:22681889
- SF3A3: enables, HDA PMID:22658674; HDA PMID:22681889; IEA
- SF3B1: enables, HDA PMID:22658674; HDA PMID:22681889
- SF3B2: enables, HDA PMID:22658674; HDA PMID:22681889
- SF3B4: enables, HDA PMID:22658674; HDA PMID:22681889; IEA
- SF3B5: enables, IDA PMID:27720643
- SF3B6: enables, HDA PMID:22658674; HDA PMID:22681889; IEA
- SFPQ: enables, HDA PMID:22658674; HDA PMID:22681889; IEA; IBA
- SHFL: enables, IDA PMID:26735137; IDA PMID:27974568
- SLBP: enables, HDA PMID:22658674; IEA
- SLC16A3: enables, HDA PMID:22658674
- SLC25A11: enables, HDA PMID:22681889
- SLC25A5: enables, HDA PMID:22658674
- SLC3A2: enables, HDA PMID:22658674
- SLIRP: enables, HDA PMID:22658674; HDA PMID:22681889; IEA
- SLTM: enables, HDA PMID:22658674; HDA PMID:22681889; IEA
- SMC1A: enables, HDA PMID:22681889
- SMG1: enables, HDA PMID:22681889
- SMG6: enables, IPI with RNAcentral:URS00004416C5_9606 PMID:17940095
- SMNDC1: enables, HDA PMID:22658674; IEA; IBA
- SND1: enables, IDA PMID:18453631; HDA PMID:22658674; HDA PMID:22681889
- SNHG28: enables, HDA PMID:22681889
- SNIP1: enables, HDA PMID:22658674
- SNRNP200: enables, HDA PMID:22658674; HDA PMID:22681889; IBA
- SNRNP40: enables, HDA PMID:22658674
- SNRNP70: enables, HDA PMID:22658674; HDA PMID:22681889; IMP PMID:2467746; IEA
- SNRPA: enables, IDA PMID:19561594; HDA PMID:22681889; IEA
- SNRPA1: enables, HDA PMID:22681889
- SNRPB: enables, IPI with RNAcentral:URS00004416C5_9606 PMID:18082603; HDA PMID:22681889; IEA
- SNRPC (small nuclear ribonucleoprotein polypeptide C): enables, HDA PMID:22681889
- SNRPD1 (small nuclear ribonucleoprotein D1 polypeptide): enables, HDA PMID:22658674; HDA PMID:22681889; TAS PMID:3260384; IEA; 1 more
- SNRPD2: enables, HDA PMID:22658674; IEA
- SNRPD3: enables, IPI with RNAcentral:URS00004416C5_9606 PMID:18082603; HDA PMID:22681889; IEA; IBA
- SNRPF: enables, IMP PMID:7744013; IEA; IBA
- SNRPG: contributes to, IBA | enables, HDA PMID:22658674; IEA
- SNRPGP15: contributes to, IBA | enables, IEA
- SNTB2: enables, HDA PMID:22658674
- SNU13: enables, HDA PMID:22658674; HDA PMID:22681889; IEA; IBA
- SNW1: enables, HDA PMID:22681889
- SON: enables, IDA PMID:21504830; HDA PMID:22658674; HDA PMID:22681889; IBA
- SORBS2: enables, HDA PMID:22658674
- SPATS2: enables, HDA PMID:22658674
- SPATS2L: enables, HDA PMID:22658674; HDA PMID:22681889
- SPEN (spen family transcriptional repressor): enables, HDA PMID:22658674; HDA PMID:22681889; IEA
- SPOUT1: enables, HDA PMID:22658674; HDA PMID:22681889
- SPTBN1: enables, HDA PMID:22681889
- SREK1: enables, HDA PMID:22681889; IEA
- SRFBP1: enables, HDA PMID:22658674; HDA PMID:22681889
- SRP14 (signal recognition particle 14): enables, HDA PMID:22658674; HDA PMID:22681889; TAS PMID:2557625
- SRP19: enables, IPI with RNAcentral:URS000080DE0E_9606 PMID:17434535; HDA PMID:22658674
- SRP54: enables, HDA PMID:22658674
- SRP68: enables, HDA PMID:22658674; IEA
- SRP72: enables, HDA PMID:22658674; HDA PMID:22681889
- SRP9: enables, TAS PMID:7730321
- SRPK1: enables, HDA PMID:22681889
- SRPK2: enables, HDA PMID:22658674; HDA PMID:22681889
- SRPRA: enables, HDA PMID:22658674
- SRRM1: enables, HDA PMID:22681889
- SRRM2: enables, HDA PMID:22658674; HDA PMID:22681889
- SRRT: enables, HDA PMID:22658674; HDA PMID:22681889; IBA
- SRSF1: enables, IDA PMID:19561594; IPI with EMBL:AF001540 PMID:20797886; HDA PMID:22658674; HDA PMID:22681889; 1 more
- SRSF10: enables, HDA PMID:22658674; HDA PMID:22681889; IDA PMID:26876937; NAS PMID:9774382; 1 more
- SRSF11: enables, HDA PMID:22658674; HDA PMID:22681889; IEA; IBA
- SRSF12: enables, NAS PMID:11684676; HDA PMID:22681889; IEA
- SRSF2: enables, HDA PMID:22658674; HDA PMID:22681889; IEA
- SRSF3: enables, HDA PMID:22658674; HDA PMID:22681889; IDA PMID:26876937; IEA
- SRSF4: enables, HDA PMID:22658674; HDA PMID:22681889; IEA
- SRSF5: enables, HDA PMID:22658674; HDA PMID:22681889; IEA
- SRSF6: enables, HDA PMID:22658674; HDA PMID:22681889; IDA PMID:24440982; IEA
- SRSF7: enables, HDA PMID:22658674; HDA PMID:22681889; IEA
- SRSF8: enables, HDA PMID:22658674; HDA PMID:22681889; IEA
- SRSF9: enables, HDA PMID:22658674; HDA PMID:22681889; IEA
- SSB: enables, HDA PMID:22658674; HDA PMID:22681889; IMP PMID:3192525; IEA
- SSBP1: enables, HDA PMID:22658674; HDA PMID:22681889
- SSRP1: enables, HDA PMID:22658674; HDA PMID:22681889
- STAT3: enables, IPI with RNAcentral:URS000034B6F5_9606 PMID:31507089
- STAU1: enables, HDA PMID:22681889
- STAU2: enables, HDA PMID:22658674; HDA PMID:22681889
- STIP1: enables, HDA PMID:22658674
- STRAP: enables, HDA PMID:22658674; HDA PMID:22681889; IBA
- STRBP: enables, HDA PMID:22658674; HDA PMID:22681889
- STXBP1: enables, HDA PMID:22658674
- SUB1: enables, HDA PMID:22658674; HDA PMID:22681889
- SUCLG1: enables, HDA PMID:22658674
- SUGP1: enables, HDA PMID:22681889; IEA; IBA
- SUGP2 (SURP and G-patch domain containing 2): enables, HDA PMID:22658674; HDA PMID:22681889; IEA; IBA
- SUMO1: enables, HDA PMID:22658674
- SUMO2: enables, HDA PMID:22681889
- SUPT16H: enables, HDA PMID:22658674; HDA PMID:22681889
- SUPT5H: enables, HDA PMID:22658674; HDA PMID:22681889
- SUPT6H: enables, HDA PMID:22658674; HDA PMID:22681889
- SUPV3L1: enables, HDA PMID:22658674; HDA PMID:22681889; TAS PMID:9925937
- SURF6: enables, TAS PMID:10675619; HDA PMID:22658674; HDA PMID:22681889; ISS; 2 more
- SYF2: enables, HDA PMID:22658674; HDA PMID:22681889
- SYNCRIP: enables, HDA PMID:22658674; HDA PMID:22681889; TAS PMID:9847309; IEA
- SYNE1: enables, HDA PMID:22658674; HDA PMID:22681889
- TAF15 (TATA-box binding protein associated factor 15): enables, HDA PMID:22658674; HDA PMID:22681889; IDA PMID:27378374; IEA; 1 more
- TARBP1: enables, TAS PMID:8846792; IEA
- TARDBP (TAR DNA binding protein): enables, IDA PMID:11285240; HDA PMID:22658674; HDA PMID:22681889; IMP PMID:25678563; 2 more
- TASOR: enables, HDA PMID:22658674
- TBCA: enables, HDA PMID:22681889
- TBL2: enables, HDA PMID:22658674
- TBL3: enables, HDA PMID:22658674
- TCERG1: enables, HDA PMID:22658674; HDA PMID:22681889
- TCF20: enables, HDA PMID:22658674
- TCOF1: enables, HDA PMID:22658674; HDA PMID:22681889
- TCP1: enables, HDA PMID:22681889
- TDRD3: enables, HDA PMID:22658674; HDA PMID:22681889; IBA
- TEFM (transcription elongation factor, mitochondrial): enables, HDA PMID:22658674; HDA PMID:22681889
- TENT4B: enables, HDA PMID:22658674; HDA PMID:22681889
- TENT5A: enables, HDA PMID:22658674
- TEP1: enables, IEA; ISS
- TERT: enables, IPI with RNAcentral:URS00004416C5_9606 PMID:16507993; IPI with RNAcentral:URS00004416C5_9606 PMID:17940095; IPI with RNAcentral:URS00004416C5_9606 PMID:18082603; IPI with RNAcentral:URS00004416C5_9606 PMID:19701182; 3 more
- TES: enables, HDA PMID:22658674
- TFAM: enables, HDA PMID:22658674; HDA PMID:22681889
- TFB1M: enables, HDA PMID:22658674
- TFB2M: enables, HDA PMID:22681889
- TFRC: enables, HDA PMID:22658674
- THRAP3: enables, HDA PMID:22658674; HDA PMID:22681889
- THUMPD1: enables, HDA PMID:22658674; IEA
- TIA1: enables, HDA PMID:22658674; HDA PMID:22681889; IDA PMID:8576255; IEA
- TIAL1: enables, TAS PMID:1326761; HDA PMID:22658674; HDA PMID:22681889; IEA
- TLR8: enables, TAS PMID:16123302
- TMSB4X: enables, HDA PMID:22658674
- TNPO1: enables, HDA PMID:22658674; HDA PMID:22681889
- TNRC6A: enables, HDA PMID:22681889
- TNRC6B: enables, HDA PMID:22658674
- TNS1: enables, HDA PMID:22658674
- TOP1 (DNA topoisomerase I): enables, HDA PMID:22658674; HDA PMID:22681889
- TOP2A: enables, HDA PMID:22681889
- TOP3B: enables, HDA PMID:22658674; HDA PMID:22681889
- TPD52L2: enables, HDA PMID:22658674
- TPR (translocated promoter region, nuclear basket protein): enables, HDA PMID:22658674
- TPT1: enables, HDA PMID:22658674
- TRA2A: enables, HDA PMID:22658674; HDA PMID:22681889; IEA
- TRA2B: enables, IMP PMID:10749975; HDA PMID:22658674; HDA PMID:22681889; IEA
- TRIM25: enables, HDA PMID:22658674
- TRIM28: enables, HDA PMID:22681889
- TRIM32: enables, ISS; IEA
- TRIM56: enables, HDA PMID:22658674; HDA PMID:22681889
- TRIP6: enables, HDA PMID:22658674
- TRMT1: enables, HDA PMID:22658674; IEA
- TRMT10A: enables, HDA PMID:22658674
- TRMT10C: enables, HDA PMID:22658674; HDA PMID:22681889
- TRMT1L: enables, HDA PMID:22658674; IEA
- TRMT2A: enables, HDA PMID:22658674; IEA
- TRMT6: enables, HDA PMID:22658674
- TRNAU1AP: enables, HDA PMID:22658674; HDA PMID:22681889; IEA
- TRUB2: enables, HDA PMID:22658674; HDA PMID:22681889; IEA
- TSFM: enables, HDA PMID:22681889
- TSLIG3A: enables, HDA PMID:22658674; HDA PMID:22681889
- TSLIG3B: enables, HDA PMID:22658674; HDA PMID:22681889
- TSNAX: enables, HDA PMID:22681889; IBA
- TSR1: enables, HDA PMID:22658674; IBA
- TUFM: enables, HDA PMID:22658674
- TUT1: enables, IDA PMID:18288197; IEA
- TUT4: enables, HDA PMID:22658674; HDA PMID:22681889
- TUT7: enables, HDA PMID:22658674; HDA PMID:22681889
- TWF2: enables, HDA PMID:22658674
- TXN: enables, HDA PMID:22658674; HDA PMID:22681889
- U2AF1: enables, HDA PMID:22658674; HDA PMID:22681889; IEA
- U2AF2: enables, HDA PMID:22658674; HDA PMID:22681889; IEA
- U2SURP: enables, HDA PMID:22681889; IEA; IBA
- UBA1: enables, HDA PMID:22658674; HDA PMID:22681889
- UBAP2: enables, HDA PMID:22658674
- UBAP2L: enables, HDA PMID:22658674; HDA PMID:22681889
- UBC: enables, HDA PMID:22681889
- UBE2I: enables, HDA PMID:22658674
- UBE2L3: enables, HDA PMID:22658674
- UBE2N: enables, HDA PMID:22681889
- UBE2O: enables, HDA PMID:22681889
- UBFD1: enables, HDA PMID:22658674
- UBTF: enables, HDA PMID:22681889
- UCHL5: enables, HDA PMID:22658674
- UNC50: enables, ISS; IEA
- UNK: enables, HDA PMID:22658674; HDA PMID:22681889
- UPF1: enables, NAS PMID:10999600; HDA PMID:22658674; HDA PMID:22681889; IDA PMID:24726324; 2 more
- UPF3B: enables, HDA PMID:22658674; HDA PMID:22681889
- URB1: enables, HDA PMID:22658674; HDA PMID:22681889
- USO1: enables, HDA PMID:22658674
- USP10: enables, HDA PMID:22658674; HDA PMID:22681889
- USP17L24: enables, IDA PMID:17109758
- USP36: enables, HDA PMID:22658674
- UTP11: enables, HDA PMID:22658674; HDA PMID:22681889
- UTP14A: enables, HDA PMID:22658674; HDA PMID:22681889
- UTP15 (UTP15 small subunit processome component): enables, HDA PMID:22658674; HDA PMID:22681889
- UTP18: enables, HDA PMID:22658674; HDA PMID:22681889
- UTP20: enables, HDA PMID:22658674; HDA PMID:22681889
- UTP23: enables, HDA PMID:22658674
- UTP25: enables, HDA PMID:22658674
- UTP3: enables, HDA PMID:22658674; HDA PMID:22681889
- UTP4: enables, HDA PMID:22658674
- VCP: enables, HDA PMID:22681889
- VIRMA: enables, HDA PMID:22681889
- VSIG8: enables, HDA PMID:22681889
- WBP11: enables, HDA PMID:22681889
- WDR3: enables, HDA PMID:22658674
- WDR33 (WD repeat domain 33): enables, HDA PMID:22681889
- WDR36: enables, HDA PMID:22658674
- WDR43: enables, HDA PMID:22658674
- WDR46 (WD repeat domain 46): enables, HDA PMID:22658674; HDA PMID:22681889
- WDR6: enables, HDA PMID:22658674
- WDR75: enables, HDA PMID:22658674; HDA PMID:22681889; IEA; IBA
- WHR1: enables, IDA PMID:38252411
- WRAP53: enables, IDA PMID:19179534; IPI with RNAcentral:URS00004416C5_9606 PMID:20351177; IBA
- XIRP1: enables, HDA PMID:22658674
- XPO5: enables, HDA PMID:22658674; HDA PMID:22681889; TAS; IBA; 1 more
- XRCC5: enables, IDA PMID:14704337; HDA PMID:22658674; HDA PMID:22681889
- XRCC6: enables, HDA PMID:22658674; HDA PMID:22681889
- XRN1: enables, HDA PMID:22658674; HDA PMID:22681889; IBA; IEA
- XRN2: enables, HDA PMID:22658674; HDA PMID:22681889; IBA
- YARS1: enables, HDA PMID:22658674
- YARS2: enables, HDA PMID:22681889; IEA
- YBX1: enables, IDA PMID:19561594; HDA PMID:22658674; HDA PMID:22681889; IDA PMID:28341602
- YBX3 (Y-box binding protein 3): enables, HDA PMID:22658674; HDA PMID:22681889; IEA
- YLPM1: enables, HDA PMID:22681889
- YTHDC1: enables, IDA PMID:20167602; HDA PMID:22658674; HDA PMID:22681889; IEA
- YTHDC2: enables, HDA PMID:22658674; HDA PMID:22681889; IEA; IBA
- YTHDF1: enables, HDA PMID:22658674; HDA PMID:22681889; IEA
- YTHDF2: enables, HDA PMID:22658674; HDA PMID:22681889; IEA
- YTHDF3: enables, HDA PMID:22681889; IDA PMID:32194978; IEA
- YWHAE: enables, HDA PMID:22658674
- YWHAG: enables, HDA PMID:22658674
- YWHAZ: enables, HDA PMID:22658674
- YY1: enables, IDA PMID:21729784
- ZBED4: enables, ISS; IEA
- ZBP1: enables, IDA (part of antiviral innate immune response; occurs in cytoplasm; directly positively regulates protein serine/threonine kinase activity) PMID:34192517; IEA; IBA
- ZBTB48: enables, IDA PMID:39300486
- ZC3H10: enables, HDA PMID:22658674; IBA
- ZC3H11A: enables, HDA PMID:22658674; HDA PMID:22681889
- ZC3H12A: enables, IDA PMID:23355615
- ZC3H13: enables, HDA PMID:22681889
- ZC3H14: enables, HDA PMID:22658674; HDA PMID:22681889
- ZC3H15: enables, HDA PMID:22658674; HDA PMID:22681889
- ZC3H18: enables, HDA PMID:22658674; HDA PMID:22681889
- ZC3H4 (zinc finger CCCH-type containing 4): enables, HDA PMID:22658674; HDA PMID:22681889; IDA PMID:33913806; IEA
- ZC3H7A: enables, HDA PMID:22658674; HDA PMID:22681889
- ZC3H7B: enables, HDA PMID:22658674; HDA PMID:22681889
- ZC3H8: enables, HDA PMID:22658674; HDA PMID:22681889; IEA
- ZC3HAV1: enables, HDA PMID:22658674; HDA PMID:22681889
- ZCCHC17: enables, HDA PMID:22658674; HDA PMID:22681889; IBA
- ZCCHC24: enables, HDA PMID:22681889
- ZCCHC3: enables, HDA PMID:22658674; HDA PMID:22681889; IEA
- ZCCHC7: enables, HDA PMID:22658674; IBA
- ZCCHC8: enables, HDA PMID:22658674; IDA PMID:31488579; IBA
- ZCCHC9: enables, HDA PMID:22658674
- ZCRB1: enables, HDA PMID:22658674; HDA PMID:22681889; IEA
- ZFP36 (ZFP36 zinc finger CCCH-type): enables, HDA PMID:22658674
- ZFP36L1: enables, HDA PMID:22658674
- ZFP36L2: enables, HDA PMID:22658674
- ZFR: enables, HDA PMID:22658674; HDA PMID:22681889
- ZMAT3: enables, HDA PMID:22658674
- ZNF106: enables, HDA PMID:22658674; IEA
- ZNF207: enables, HDA PMID:22681889
- ZNF239: enables, TAS PMID:9121460
- ZNF326 (zinc finger protein 326): enables, HDA PMID:22658674; HDA PMID:22681889
- ZNF346: enables, HDA PMID:22681889
- ZNF385A: enables, HDA PMID:22681889
- ZNF579: enables, HDA PMID:22681889
- ZNF598: enables, HDA PMID:22658674; HDA PMID:22681889
- ZNF622: enables, HDA PMID:22658674
- ZNF638: enables, HDA PMID:22658674; HDA PMID:22681889; TAS PMID:8647861; IEA
- ZNF768: enables, HDA PMID:22681889
- ZNFX1: enables, HDA PMID:22658674; HDA PMID:22681889; IBA; IEA
- ZRANB2: enables, HDA PMID:22658674; HDA PMID:22681889
- ZYX: enables, HDA PMID:22658674

Genes annotated directly: enables, IEA (146):
- A1CF (APOBEC1 complementation factor)
- ADAD1 (adenosine deaminase domain containing 1)
- ADAD2 (adenosine deaminase domain containing 2)
- AGO4 (argonaute RISC component 4)
- ALKBH8 (alkB homolog 8, tRNA methyltransferase)
- ASCC1 (activating signal cointegrator 1 complex subunit 1)
- AUH (AU RNA binding methylglutaconyl-CoA hydratase)
- BOLL (boule RNA binding protein)
- CDH2 (cadherin 2)
- CELF4 (CUGBP Elav-like family member 4)
- CELF5 (CUGBP Elav-like family member 5)
- CPEB1 (cytoplasmic polyadenylation element binding protein 1)
- CPSF4L (cleavage and polyadenylation specific factor 4 like)
- CTCF (CCCTC-binding factor)
- CTIF (cap binding complex dependent translation initiation factor)
- DAZ1 (deleted in azoospermia 1)
- DAZ3 (deleted in azoospermia 3)
- DAZ4 (deleted in azoospermia 4)
- DCP2 (decapping mRNA 2)
- DDX53 (DEAD-box helicase 53)
- DGCR8 (DGCR8 microprocessor complex subunit)
- DIS3 (DIS3 exosome endoribonuclease and 3'-5' exoribonuclease)
- DIS3L (DIS3 like exosome 3'-5' exoribonuclease)
- DIS3L2 (DIS3 like 3'-5' exoribonuclease 2)
- DNAJC17 (DnaJ heat shock protein family (Hsp40) member C17)
- DND1 (DND microRNA-mediated repression inhibitor 1)
- DNMT1 (DNA methyltransferase 1)
- DPPA5 (developmental pluripotency associated 5)
- ECHDC2 (enoyl-CoA hydratase domain containing 2)
- EDC3 (enhancer of mRNA decapping 3)
- EIF1AD (eukaryotic translation initiation factor 1A domain containing)
- EIF1AY (eukaryotic translation initiation factor 1A Y-linked)
- EIF2D (eukaryotic translation initiation factor 2D)
- EIF3CL (eukaryotic translation initiation factor 3 subunit C like)
- EIF3K (eukaryotic translation initiation factor 3 subunit K)
- EIF4E1B (eukaryotic translation initiation factor 4E family member 1B)
- EIF4E3 (eukaryotic translation initiation factor 4E family member 3)
- EIF5A2 (eukaryotic translation initiation factor 5A2)
- EIF5AL1 (eukaryotic translation initiation factor 5A like 1)
- ELAVL3 (ELAV like RNA binding protein 3)
- ELAVL4 (ELAV like RNA binding protein 4)
- ENOX1 (ecto-NOX disulfide-thiol exchanger 1)
- ENOX2 (ecto-NOX disulfide-thiol exchanger 2)
- ESRP1 (epithelial splicing regulatory protein 1)
- FARSB (phenylalanyl-tRNA synthetase subunit beta)
- GEMIN6 (gem nuclear organelle associated protein 6)
- GEMIN7 (gem nuclear organelle associated protein 7)
- GPBP1 (GC-rich promoter binding protein 1)
- GPBP1L1 (GC-rich promoter binding protein 1 like 1)
- HBP1 (HMG-box transcription factor 1)
- HNRNPA1L2 (heterogeneous nuclear ribonucleoprotein A1 like 2)
- HNRNPA1L3 (heterogeneous nuclear ribonucleoprotein A1 like 3)
- KHDC3L (KH domain containing 3 like, subcortical maternal complex member)
- KHDRBS2 (KH RNA binding domain containing, signal transduction associated 2)
- KHNYN (KH and NYN domain containing)
- LARP6 (La ribonucleoprotein 6, translational regulator)
- LSM10 (LSM10, U7 small nuclear RNA associated)
- LSM11 (LSM11, U7 small nuclear RNA associated)
- LSM12 (LSM12 homolog)
- MARF1 (meiosis regulator and mRNA stability factor 1)
- MCRIP2 (MAPK regulated corepressor interacting protein 2)
- MCTS1 (MCTS1 re-initiation and release factor)
- MCTS2 (MCTS family member 2)
- MIF4GD (MIF4G domain containing)
- MRPL24 (mitochondrial ribosomal protein L24)
- NAA38 (N-alpha-acetyltransferase 38, NatC auxiliary subunit)
- NABP1 (nucleic acid binding protein 1)
- NANOS1 (nanos C2HC-type zinc finger 1)
- NANOS2 (nanos C2HC-type zinc finger 2)
- NCBP2L (nuclear cap binding protein subunit 2 like)
- NSUN6 (NOP2/Sun RNA methyltransferase 6)
- PABPC1L (poly(A) binding protein cytoplasmic 1 like)
- PABPC1L2A (poly(A) binding protein cytoplasmic 1 like 2A)
- PABPC3 (poly(A) binding protein cytoplasmic 3)
- PABPC4L (poly(A) binding protein cytoplasmic 4 like)
- PABPC5 (poly(A) binding protein cytoplasmic 5)
- PABPN1L (PABPN1 like, cytoplasmic)
- PAN3 (poly(A) specific ribonuclease subunit PAN3)
- PAPOLA (poly(A) polymerase alpha)
- PAPOLB (poly(A) polymerase beta)
- PAPOLG (poly(A) polymerase gamma)
- PAX6 (paired box 6)
- PIWIL1 (piwi like RNA-mediated gene silencing 1)
- PIWIL2 (piwi like RNA-mediated gene silencing 2)
- PIWIL3 (piwi like RNA-mediated gene silencing 3)
- PIWIL4 (piwi like RNA-mediated gene silencing 4)
- POP4 (POP4 ribonuclease P/MRP subunit)
- PPP5C (protein phosphatase 5 catalytic subunit)
- PRDM14 (PR/SET domain 14)
- PUS10 (pseudouridine synthase 10)
- PUS3 (pseudouridine synthase 3)
- PUS7L (pseudouridine synthase 7 like)
- PUSL1 (pseudouridine synthase like 1)
- RBBP7 (RB binding protein 7, chromatin remodeling factor)
- RBFOX3 (RNA binding fox-1 homolog 3)
- RBM11 (RNA binding motif protein 11)
- RBM17 (RNA binding motif protein 17)
- RBM23 (RNA binding motif protein 23)
- RBM24 (RNA binding motif protein 24)
- RBM41 (RNA binding motif protein 41)
- RBM43 (RNA binding motif protein 43)
- RBM44 (RNA binding motif protein 44)
- RBM46 (RNA binding motif protein 46)
- RBMS3 (RNA binding motif single stranded interacting protein 3)
- RBMXL1 (RBMX like 1)
- RBMXL2 (RBMX like 2)
- RBMY1A1 (RNA binding motif protein Y-linked family 1 member A1)
- RBMY1D (RNA binding motif protein Y-linked family 1 member D)
- RBMY1E (RNA binding motif protein Y-linked family 1 member E)
- RBMY1F (RNA binding motif protein Y-linked family 1 member F)
- RBPMS2 (RNA binding protein, mRNA processing factor 2)
- RDM1 (RAD52 motif containing 1)
- REXO5 (RNA exonuclease 5)
- RNASEH2A (ribonuclease H2 subunit A)
- RNASET2 (ribonuclease T2)
- RNPC3 (RNA binding region (RNP1, RRM) containing 3)
- RPL26L1 (ribosomal protein L26 like 1)
- RPS4Y2 (ribosomal protein S4 Y-linked 2)
- RPUSD1 (RNA pseudouridine synthase domain containing 1)
- SETD1B (SET domain containing 1B, histone lysine methyltransferase)
- SFSWAP (splicing factor SWAP)
- SIN3A (SIN3 transcription regulator family member A)
- SKIC2 (SKI2 subunit of superkiller complex)
- SMARCE1 (SWI/SNF related BAF chromatin remodeling complex subunit E1)
- SNRNP35 (small nuclear ribonucleoprotein U11/U12 subunit 35)
- SNRPB2 (small nuclear ribonucleoprotein polypeptide B2)
- SNRPE (small nuclear ribonucleoprotein polypeptide E)
- SNRPN (small nuclear ribonucleoprotein polypeptide N)
- SUZ12 (SUZ12 polycomb repressive complex 2 subunit)
- SYNJ1 (synaptojanin 1)
- SYNJ2 (synaptojanin 2)
- TDRD10 (tudor domain containing 10)
- TDRKH (tudor and KH domain containing)
- THUMPD2 (THUMP domain 2 tRNA and snRNA guanosine methyltransferase)
- THUMPD3 (THUMP domain 3 tRNA guanosine methyltransferase)
- TNRC6C (trinucleotide repeat containing adaptor 6C)
- TRNT1 (tRNA nucleotidyl transferase 1)
- TRUB1 (TruB pseudouridine synthase family member 1)
- U2AF1L4 (U2 small nuclear RNA auxiliary factor 1 like 4)
- UBR5 (ubiquitin protein ligase E3 component n-recognin 5)
- UHMK1 (U2AF homology motif kinase 1)
- UPF2 (UPF2 regulator of nonsense mediated mRNA decay)
- VIM (vimentin)
- ZC3H6 (zinc finger CCCH-type containing 6)
- ZRSR2 (zinc finger CCCH-type, RNA binding motif and serine/arginine rich 2)
- ZRSR2P1 (ZRSR2 pseudogene 1)

Genes annotated directly: enables, IEA; IBA (20):
PCID2 CPSF2 OOEP RBM18 ATXN1 SMN1 EXOSC2 HNRNPCL3 HABP4 RAMACL DICER1 HNRNPCL4 NXF3 EXOSC3 ATXN1L HNRNPCL2 TSN FBLL1 KHDC1 KHDC1L

Genes annotated directly: enables, ISS (4):
BAZ2A, EXD1, MKRN3, PATL2

Genes annotated directly: enables, IBA (29):
AICDA APOBEC1 APOBEC3A APOBEC3D APOBEC3H DHX32 DHX35 DHX37 DHX40 DNA2 DQX1 EIF3I EXOSC4 EXOSC5 FASTK GPATCH1 HARS1 IFIT1B IFIT3 NELFCD NPM2 NUP98 PNLDC1 PRPF40B RPL22L1
RPS10P5 SETX TDRD9 WBP4

Shown not to apply (3):
- NCBP2 : enables, IDA PMID:7478990
- RNPS1 : enables, IDA PMID:22388736
- USP17L6P (ubiquitin specific peptidase 17 like family member 6, pseudogene): enables, IDA PMID:17109758

Complexes and other annotated entities (20):
- CAPRIN1-G3BP1, stress granules assembly regulating complex: enables, IDA PMID:27022092
- Cytoplasmic exosome complex, DIS3L variant: enables, IPI PMID:20531386
- Cytoplasmic exosome complex, DIS3L-EXOSC10 variant: enables, IPI PMID:20531386
- Exosome complex, DIS3 variant: enables, IPI PMID:17174896
- Ku70:Ku80 complex: enables, IPI with RNAcentral:URS00004416C5_9606 PMID:15824061
- LSM2-8 complex: enables, NAS PMID:10523320
- mRNA cap guanine-N7 methyltransferase complex: enables, IDA PMID:27422871
- NELF negative elongation factor complex: enables, IDA PMID:27282391
- NONO-PSPC1 RNA-binding complex: enables, IDA PMID:16148043
- Nuclear exosome complex, DIS3-EXOSC10 variant: enables, IPI PMID:17174896
- Nucleolar exosome complex, EXOSC10 variant: enables, IPI PMID:17174896
- Poly(A) tail exosome targeting complex, RBM26 variant: enables, NAS PMID:35048984
- Poly(A) tail exosome targeting complex, RBM27 variant: enables, NAS PMID:35048984
- Ribonuclease MRP complex: enables, IDA PMID:16723659
- Rixosome RNA degradation complex: enables, NAS PMID:35355014
- SFPQ-NONO RNA-binding complex: enables, IDA PMID:16148043
- SFPQ-PSPC1 RNA-binding complex: enables, IDA PMID:16148043
- TRAMP complex, TENT4A-ZCCHC7 variant: enables, NAS PMID:21855801
- TRAMP complex, TENT4B-ZCCHC7 variant: enables, NAS PMID:21855801
- tRNA-splicing ligase complex: enables, NAS PMID:24870230
